Organism: Dictyostelium discoideum
Source: Gene Ontology annotations
Aspect: molecular function
Evidence codes: IBA biological aspect of ancestor; IEA electronic annotation; ISS sequence or structural similarity

Genes annotated directly (2):
- DDB_G0268652: enables, IEA; ISS; IBA
- bpnt1: enables, IEA; ISS

GO term: 3'(2'),5'-bisphosphate nucleotidase activity
Catalysis of the reaction: adenosine 3',5'-bisphosphate + H2O = adenosine 5'-phosphate + phosphate.
Identifier: GO:0008441
Synonyms: 3'(2'),5' bisphosphate nucleotidase activity
Parent terms: is a nucleotidase activity
